# bile duct carcinoma

Organism: Rattus norvegicus
Source: Rat Genome Database disease ontology annotations
Further genes annotated only to more specific terms: 2342
Evidence codes: ISO sequence orthology

A bile duct cancer that has material basis in abnormally proliferating cells derives from epithelial cells.

Genes annotated directly (2):
- Msln (mesothelin): ISO PMID:17276942
- Slc7a5 (solute carrier family 7 member 5): disease progression, ISO PMID:24890221

Identifier: DOID:4897
Parent terms: is a carcinoma; is a bile duct cancer
Child terms with annotated genes: bile duct adenocarcinoma (2344)
